Organism: Homo sapiens
Source: Harmonizome dataset GeneSigDB Published Gene Signatures
Set type: PubMedID
Association: gene-PubMedID associations by PubMedID of publication reporting gene signature
Measurement: association by data aggregation

Genes (52):
NEK2, NAT1, ERBB2, PGR, MTFR2, HSD17B4, DSC2, KRT17, RABEP1, SDC2, BUB1, CFB, GATA3, MKI67, C1orf198, SLPI, PTP4A2, FZD7, CYB5A, XBP1, EGFR, TAP1, SLC7A6, GARS1, CX3CL1,
PLOD1, CKS2, SLC39A6, TRIM29, CDK2AP1, FOXA1, B3GNT5, KRT5, ACADSB, AURKA, TOP2A, BIRC5, CENPF, COX6C, PLAAT4, REEP5, GTPBP4, PCNA, SEC16A, TTK, GRB7, HSPA14, GSTP1, KIT, MYBL2,
S100A11, ESR1

Set: 16626501-Suppl2
Study: PMID:16626501
Link: http://genesigdb.org/genesigdb/signaturedetail.jsp?signatureId=16626501-Suppl2
